Relations of Homo sapiens ENGASE in curated interaction databases, through Pathway Commons

ENGASE interacts with EGFR (IntAct) [PMID 24189400]; GNS (IntAct/BioGRID) [PMID 28514442, 33961781]; PEMT (BioGRID) [PMID 33961781]; PLD5 (BioGRID) [PMID 33961781]; RIGI (BioGRID) [PMID 32513696]; TOP3B (BioGRID) [PMID 35748872].